Organism: Drosophila melanogaster
Source: Gene Ontology annotations
Aspect: molecular function
Evidence codes: IEA electronic annotation

Genes annotated directly (1):
- Fuca (alpha-L-fucosidase): enables, IEA

GO term: fucosidase activity
Catalysis of the hydrolysis of fucosyl compounds, substances containing a group derived from a cyclic form of fucose or a fucose derivative.
Identifier: GO:0015928
Parent terms: is a hydrolase activity, hydrolyzing O-glycosyl compounds
Child terms with annotated genes: alpha-L-fucosidase activity (1)
